# C8orf49

Organism: Homo sapiens
Source: miEAA, NPInter mature

microRNAs (11):
hsa-miR-129-2-3p, hsa-miR-34a-3p, hsa-miR-17-3p, hsa-miR-449b-3p, hsa-miR-548o-3p, hsa-miR-1286, hsa-miR-28-3p, hsa-miR-450b-3p, hsa-miR-1323, hsa-miR-449a, hsa-miR-34c-3p
